GO term: negative regulation of protein oligomerization
Species: Rattus norvegicus
Database: Gene Ontology annotations
Description: Any process that stops, prevents, or reduces the frequency, rate or extent of protein oligomerization.
Identifier: GO:0032460
Synonyms: down regulation of protein oligomerization; down-regulation of protein oligomerization; downregulation of protein oligomerization
Parent terms: is a negative regulation of protein-containing complex assembly; is a regulation of protein oligomerization
Regulates: negatively regulates protein complex oligomerization
Child terms with annotated genes: negative regulation of protein homooligomerization (2)
Aspect: biological process
Evidence codes: ISO sequence orthology

Genes annotated directly (1):
- Ep300 (EP300 lysine acetyltransferase): involved in, ISO

Further genes annotated to more specific terms (2):
Jmjd6, Vps35
